Organism: Homo sapiens
Source: Gene Ontology annotations
Aspect: molecular function
Evidence codes: IBA biological aspect of ancestor; IDA direct assay; IEA electronic annotation; ISS sequence or structural similarity

Genes annotated directly (4):
- ACSL1 (acyl-CoA synthetase long chain family member 1): enables, ISS (part of adipocyte); IEA
- ACSL5 (acyl-CoA synthetase long chain family member 5): enables, IDA PMID:33191500
- SLC27A1 (solute carrier family 27 member 1): enables, ISS (part of adipocyte); IBA; IEA
- SLC27A4 (solute carrier family 27 member 4): enables, IDA PMID:25603556; ISS (occurs in muscle cell); ISS (part of adipocyte); IBA; 1 more

GO term: oleoyl-CoA ligase activity
Catalysis of the reaction: ATP + oleic acid + CoA = AMP + diphosphate + oleoyl-CoA.
Identifier: GO:0090434
Synonyms: oleoyl-CoA synthetase activity
Parent terms: is a long-chain fatty acid-CoA ligase activity
